Disease: Charcot-Marie-Tooth disease type 4D
Species: Homo sapiens
Database: Alliance of Genome Resources disease annotations
Description: A Charcot-Marie-Tooth disease type 4 that has material basis in homozygous mutation in the N-myc downstream-regulated gene-1 (NDRG1) on chromosome 8q24.
Identifier: DOID:0110186
Synonyms: Charcot-Marie-Tooth disease, demyelinating, autosomal recessive, type 4D; Charcot-Marie-Tooth disease, demyelinating, type 4D; Charcot-Marie-Tooth neuropathy, type 4D; CMT4D; hereditary motor and sensory neuropathy, LOM type; HMSN4D
Parent terms: is a Charcot-Marie-Tooth disease type 4; is a autosomal recessive disease; is a Refsum disease
Evidence codes: IAGP association of genotype and phenotype; IEA electronic annotation

Associated genes (1):
- NDRG1 (N-myc downstream regulated 1): implicated, IAGP | implicated via orthology, IEA based on Ndrg1 (Mmu)
